Organism: Saccharomyces cerevisiae S288C
Source: Gene Ontology annotations
Aspect: molecular function
Evidence codes: IDA direct assay; IEA electronic annotation

Genes annotated directly (3):
- TOM70 (protein channel TOM70): enables, IEA
- KAR2: enables, IDA PMID:10367885
- HSP104: enables, IDA PMID:31027887

Further genes annotated to more specific terms (1):
- TIM17 (protein transporter TIM17)

GO term: protein-transporting ATPase activity
Primary active carrier-mediated transport of a protein across a membrane, driven by the hydrolysis of the diphosphate bond of inorganic pyrophosphate, ATP, or another nucleoside triphosphate. The transport protein may or may not be transiently phosphorylated, but the substrate is not phosphorylated.
Identifier: GO:0015450
Synonyms: protein translocase activity
Parent terms: is a transmembrane protein transporter activity; is a ATPase-coupled transmembrane transporter activity
Child terms with annotated genes: mitochondrial protein-transporting ATPase activity (1)
